Compound: ETHACRYNIC ACID
Species: Homo sapiens
Database: DSigDB
Evidence: PubChem bioassay activity

Targets (24):
- ABCB1 (ATP binding cassette subfamily B member 1)
- ABHD5 (abhydrolase domain containing 5, lysophosphatidic acid acyltransferase): IC50 4.19 uM; IC50 4.832 uM
- ALDH1A1 (aldehyde dehydrogenase 1 family member A1): Potency 14.1254 uM
- AR (androgen receptor): Potency 19.1937 uM; Ratio Potency (uM) 26.8325 uM; Potency 29.8493 uM
- CYP2C9 (cytochrome P450 family 2 subfamily C member 9): Potency 0.631 uM
- EHMT2 (euchromatic histone lysine methyltransferase 2): Potency 70.7946 uM
- ESR1 (estrogen receptor 1): Ratio Potency (uM) 61.2076 uM; Potency 68.6845 uM
- GMNN (geminin DNA replication inhibitor): Potency 18.8375 uM
- HNF4A (hepatocyte nuclear factor 4 alpha)
- HSPB1 (heat shock protein family B (small) member 1): Ratio Potency (uM) 5.89104 uM; Ratio Potency (uM) 10.5901 uM
- IDH1 (isocitrate dehydrogenase (NADP(+)) 1): Potency 18.3564 uM
- IL1B (interleukin 1 beta)
- NFE2L2 (NFE2 like bZIP transcription factor 2): Ratio Potency (uM) 0.292746 uM; Potency 0.7641 uM; Ratio Potency (uM) 0.841202 uM; Potency 2.371 uM
- NLRP1 (NLR family pyrin domain containing 1)
- NR3C1 (nuclear receptor subfamily 3 group C member 1)
- PAX8 (paired box 8)
- PLIN1 (perilipin 1): IC50 4.19 uM
- PLIN5 (perilipin 5): IC50 4.832 uM
- POLH (DNA polymerase eta): Potency 79.4328 uM
- POLI (DNA polymerase iota): Potency 10.0 uM
- PPARD (peroxisome proliferator activated receptor delta)
- PPARG (peroxisome proliferator activated receptor gamma)
- TDP1 (tyrosyl-DNA phosphodiesterase 1): Potency 11.2202 uM; Potency 14.9631 uM; Potency 16.7889 uM; Potency 17.7828 uM
- VDR (vitamin D receptor): Potency 2.2387 uM; Potency 7.9433 uM; Potency 19.9526 uM
